Gene set: pld1
Species: Homo sapiens
Database: Harmonizome dataset GeneRIF Biological Term Annotations
Description: phospholipase D1, phosphatidylcholine-specific. This gene encodes a phosphatidylcholine-specific phospholipase which catalyzes the hydrolysis of phosphatidylcholine in order to yield phosphatidic acid and choline. The enzyme may play a role in signal transduction and subcellular trafficking. Alternative splicing results in multiple transcript variants with both catalytic and regulatory properties. [provided by RefSeq, Sep 2011] (NCBI Entrez Gene Database, 5337)
Set type: biological term
Association: gene-biological term associations from literature-supported statements describing functions of genes
Measurement: association by literature curation

Genes (23):
- CHRM3 (cholinergic receptor muscarinic 3)
- COL1A1 (collagen type I alpha 1 chain)
- EGFR (epidermal growth factor receptor)
- GPLD1 (glycosylphosphatidylinositol specific phospholipase D1)
- ITGAX (integrin subunit alpha X)
- LACRT (lacritin)
- MAPK3 (mitogen-activated protein kinase 3)
- MTOR (mechanistic target of rapamycin kinase)
- P2RX7 (purinergic receptor P2X 7)
- PAK1 (p21 (RAC1) activated kinase 1)
- PLD1 (phospholipase D1)
- PLD2 (phospholipase D2)
- PRKAB1 (protein kinase AMP-activated non-catalytic subunit beta 1)
- PRKCD (protein kinase C delta)
- PTGS2 (prostaglandin-endoperoxide synthase 2)
- RHEB (Ras homolog, mTORC1 binding)
- RXRA (retinoid X receptor alpha)
- SACK1B (scaffolding CK1 anchoring protein B)
- SP1 (Sp1 transcription factor)
- SRC (SRC proto-oncogene, non-receptor tyrosine kinase)
- TFAP2A (transcription factor AP-2 alpha)
- TNF (tumor necrosis factor)
- VDR (vitamin D receptor)
